# CCDC99

Organism: Homo sapiens
Source: Enrichr library BioPlex 2017
Set type: proteins that physically interact with the named protein or belong to its complex
Resource: http://bioplex.hms.harvard.edu/

Genes (12):
- ASB16 (ankyrin repeat and SOCS box containing 16)
- FAM234B (family with sequence similarity 234 member B)
- FNTB (farnesyltransferase, CAAX box, subunit beta)
- GSTA1 (glutathione S-transferase alpha 1)
- GSTT2B (glutathione S-transferase theta 2B)
- HAUS7 (HAUS augmin like complex subunit 7)
- IL12A (interleukin 12A)
- NFKBIA (NFKB inhibitor alpha)
- PMEL (premelanosome protein)
- SEC13 (SEC13 homolog, nuclear pore and COPII component)
- THUMPD2 (THUMP domain 2 tRNA and snRNA guanosine methyltransferase)
- TXLNB (taxilin beta)
